Phenotype: resistance to chemicals: decreased (mono(2-ethylhexyl) phthalate) (part 2 of 2)
Species: Saccharomyces cerevisiae S288C
Database: Saccharomyces Genome Database phenotype annotations
Parent terms: is a resistance to chemicals: decreased

Genes whose perturbation gives this phenotype, continued:
- PTC7: null, homozygous diploid, competitive growth, MEHP sensitive with fitness coefficient (logFC) < 0.5 and P-value < 0.05 PMID:31029968
- PUS9 (pseudouridine synthase PUS9): null, homozygous diploid, competitive growth, MEHP sensitive with fitness coefficient (logFC) < 0.5 and P-value < 0.05 PMID:31029968
- PUT1: null, homozygous diploid, competitive growth, MEHP sensitive with fitness coefficient (logFC) < 0.5 and P-value < 0.05 PMID:31029968
- RAV2: null, homozygous diploid, competitive growth, MEHP sensitive with fitness coefficient (logFC) < 0.5 and P-value < 0.05 PMID:31029968
- RBG2: null, homozygous diploid, competitive growth, MEHP sensitive with fitness coefficient (logFC) < 0.5 and P-value < 0.05 PMID:31029968
- RCE1 (CAAX prenyl protease): null, homozygous diploid, competitive growth, MEHP sensitive with fitness coefficient (logFC) < 0.5 and P-value < 0.05 PMID:31029968
- RCN2: null, homozygous diploid, competitive growth, MEHP sensitive with fitness coefficient (logFC) < 0.5 and P-value < 0.05 PMID:31029968
- REG1: null, homozygous diploid, competitive growth, MEHP sensitive with fitness coefficient (logFC) < 0.5 and P-value < 0.05 PMID:31029968
- REX2: null, homozygous diploid, competitive growth, MEHP sensitive with fitness coefficient (logFC) < 0.5 and P-value < 0.05 PMID:31029968
- RIM101: null, homozygous diploid, systematic mutation set, MEHP sensitive; intracellular MEHP concentration is >5 to <10 times higher than wt when grown in 0.4 PMID:29783050
- RIM21: null, homozygous diploid, systematic mutation set, MEHP sensitive PMID:29783050
- ROQ1: null, homozygous diploid, competitive growth, MEHP sensitive with fitness coefficient (logFC) < 0.5 and P-value < 0.05 PMID:31029968
- ROX3: null, homozygous diploid, systematic mutation set, MEHP sensitive PMID:29783050
- RPL31A: null, homozygous diploid, systematic mutation set, MEHP sensitive PMID:29783050
- RPL41B: null, homozygous diploid, competitive growth, MEHP sensitive with fitness coefficient (logFC) < 0.5 and P-value < 0.05 PMID:31029968
- RPL7A: null, homozygous diploid, competitive growth, MEHP sensitive with fitness coefficient (logFC) < 0.5 and P-value < 0.05 PMID:31029968
- RPN4: null, homozygous diploid, systematic mutation set, MEHP sensitive; intracellular MEHP concentration is is 20-60% lower than wt when grown in 0.4 mM MEH PMID:29783050
- RPP1B: null, homozygous diploid, competitive growth, MEHP sensitive with fitness coefficient (logFC) < 0.5 and P-value < 0.05 PMID:31029968
- RSC1: null, homozygous diploid, competitive growth, MEHP sensitive with fitness coefficient (logFC) < 0.5 and P-value < 0.05 PMID:31029968
- RSM22: null, homozygous diploid, competitive growth, MEHP sensitive with fitness coefficient (logFC) < 0.5 and P-value < 0.05 PMID:31029968
- RTT103: null, homozygous diploid, competitive growth, MEHP sensitive with fitness coefficient (logFC) < 0.5 and P-value < 0.05 PMID:31029968
- RTT107: null, homozygous diploid, competitive growth, MEHP sensitive with fitness coefficient (logFC) < 0.5 and P-value < 0.05 PMID:31029968
- SAT4: null, homozygous diploid, competitive growth, MEHP sensitive with fitness coefficient (logFC) < 0.5 and P-value < 0.05 PMID:31029968
- SCO2: null, homozygous diploid, competitive growth, MEHP sensitive with fitness coefficient (logFC) < 0.5 and P-value < 0.05 PMID:31029968
- SDP1: null, homozygous diploid, competitive growth, MEHP sensitive with fitness coefficient (logFC) < 0.5 and P-value < 0.05 PMID:31029968
- SEC66: null, homozygous diploid, competitive growth, MEHP sensitive with fitness coefficient (logFC) < 0.5 and P-value < 0.05 PMID:31029968
- SEG2: null, homozygous diploid, competitive growth, MEHP sensitive with fitness coefficient (logFC) < 0.5 and P-value < 0.05 PMID:31029968
- SET5: null, homozygous diploid, competitive growth, MEHP sensitive with fitness coefficient (logFC) < 0.5 and P-value < 0.05 PMID:31029968
- SEY1: null, homozygous diploid, competitive growth, MEHP sensitive with fitness coefficient (logFC) < 0.5 and P-value < 0.05 PMID:31029968
- SHB17: null, homozygous diploid, competitive growth, MEHP sensitive with fitness coefficient (logFC) < 0.5 and P-value < 0.05 PMID:31029968
- SIC1: null, homozygous diploid, null mutant is sensitive to both diethyl phthalate (DEP) and mono-2-ethylhexyl phthalate (MEHP) PMID:35715465
- SIT4: null, homozygous diploid, competitive growth, MEHP sensitive with fitness coefficient (logFC) < 0.5 and P-value < 0.05 PMID:31029968
- SLA1: null, homozygous diploid, competitive growth, MEHP sensitive with fitness coefficient (logFC) < 0.5 and P-value < 0.05 PMID:31029968
- SMI1: null, homozygous diploid, systematic mutation set, MEHP sensitive PMID:29783050
- SNC2: null, homozygous diploid, competitive growth, MEHP sensitive with fitness coefficient (logFC) < 0.5 and P-value < 0.05 PMID:31029968
- SNF11: null, homozygous diploid, competitive growth, MEHP sensitive with fitness coefficient (logFC) < 0.5 and P-value < 0.05 PMID:31029968
- SNF3: null, homozygous diploid, competitive growth, MEHP sensitive with fitness coefficient (logFC) < 0.5 and P-value < 0.05 PMID:31029968
- SNF7: null, homozygous diploid, systematic mutation set, MEHP sensitive; intracellular MEHP concentration is >5 to <10 times higher than wt when grown in 0.4 PMID:29783050
- SNF8 (ESCRT-II subunit protein SNF8): null, homozygous diploid, systematic mutation set, MEHP sensitive PMID:29783050
- SNX4: null, homozygous diploid, competitive growth, MEHP sensitive with fitness coefficient (logFC) < 0.5 and P-value < 0.05 PMID:31029968
- SPA2: null, homozygous diploid, competitive growth, MEHP sensitive with fitness coefficient (logFC) < 0.5 and P-value < 0.05 PMID:31029968
- SPO13: null, homozygous diploid, competitive growth, MEHP sensitive with fitness coefficient (logFC) < 0.5 and P-value < 0.05 PMID:31029968
- SPO16: null, homozygous diploid, competitive growth, MEHP sensitive with fitness coefficient (logFC) < 0.5 and P-value < 0.05 PMID:31029968
- SPO19: null, homozygous diploid, competitive growth, MEHP sensitive with fitness coefficient (logFC) < 0.5 and P-value < 0.05 PMID:31029968
- SPT4 (transcription elongation factor SPT4): null, homozygous diploid, competitive growth, MEHP sensitive with fitness coefficient (logFC) < 0.5 and P-value < 0.05 PMID:31029968
- SPT7: null, homozygous diploid, competitive growth, MEHP sensitive with fitness coefficient (logFC) < 0.5 and P-value < 0.05 PMID:31029968
- SSE1: null, homozygous diploid, competitive growth, MEHP sensitive with fitness coefficient (logFC) < 0.5 and P-value < 0.05 PMID:31029968
- SSH1: null, homozygous diploid, competitive growth, MEHP sensitive with fitness coefficient (logFC) < 0.5 and P-value < 0.05 PMID:31029968
- SSO2: null, homozygous diploid, systematic mutation set, MEHP sensitive; intracellular MEHP concentration is >5 to <10 times higher than wt when grown in 0.4 PMID:29783050
- STP22: null, homozygous diploid, systematic mutation set, MEHP sensitive; intracellular MEHP concentration is >1.8 to <5 times higher than wt when grown in 0. PMID:29783050
- SUL2: null, homozygous diploid, competitive growth, MEHP sensitive with fitness coefficient (logFC) < 0.5 and P-value < 0.05 PMID:31029968
- SYS1: null, homozygous diploid, competitive growth, MEHP sensitive with fitness coefficient (logFC) < 0.5 and P-value < 0.05 PMID:31029968
- TAT1 (amino acid transporter TAT1): null, homozygous diploid, rescued by the addition of 4 mM tryptophan PMID:31029968
- TEF4: null, homozygous diploid, competitive growth, MEHP sensitive with fitness coefficient (logFC) < 0.5 and P-value < 0.05 PMID:31029968
- TEX1: null, homozygous diploid, competitive growth, MEHP sensitive with fitness coefficient (logFC) < 0.5 and P-value < 0.05 PMID:31029968
- THP1: null, homozygous diploid, competitive growth, MEHP sensitive with fitness coefficient (logFC) < 0.5 and P-value < 0.05 PMID:31029968
- TIR3: null, homozygous diploid, competitive growth, MEHP sensitive with fitness coefficient (logFC) < 0.5 and P-value < 0.05 PMID:31029968
- TKL1: null, homozygous diploid, competitive growth, MEHP sensitive with fitness coefficient (logFC) < 0.5 and P-value < 0.05 PMID:31029968
- TOP3: null, homozygous diploid, systematic mutation set, MEHP sensitive; intracellular MEHP concentration is >1.8 to <5 times higher than wt when grown in 0. PMID:29783050
- TPO1: null, homozygous diploid, competitive growth, MEHP sensitive with fitness coefficient (logFC) < 0.5 and P-value < 0.05 PMID:31029968
- TPS1: null, homozygous diploid, systematic mutation set, MEHP sensitive; intracellular MEHP concentration is 10 times higher than wt when grown in 0.4 mM MEH PMID:29783050
- TRP1: null, homozygous diploid, systematic mutation set, MEHP sensitive; intracellular MEHP concentration is >70% lower than wt when grown in 0.4 mM MEHP PMID:29783050; null, homozygous diploid, rescued by the addition of 4 mM tryptophan PMID:31029968; null, homozygous diploid, competitive growth, MEHP sensitive with fitness coefficient (logFC) < 0.5 and P-value < 0.05 PMID:31029968
- TRP2: null, homozygous diploid, rescued by the addition of 4 mM tryptophan PMID:31029968; null, homozygous diploid, competitive growth, MEHP sensitive with fitness coefficient (logFC) < 0.5 and P-value < 0.05 PMID:31029968; null, homozygous diploid, null mutant is sensitive to both diethyl phthalate (DEP) and mono-2-ethylhexyl phthalate (MEHP) PMID:35715465
- TRP3: null, homozygous diploid, systematic mutation set, MEHP sensitive; intracellular MEHP concentration is >1.8 to <5 times higher than wt when grown in 0. PMID:29783050; null, homozygous diploid, rescued by the addition of 4 mM tryptophan PMID:31029968; null, homozygous diploid, competitive growth, MEHP sensitive with fitness coefficient (logFC) < 0.5 and P-value < 0.05 PMID:31029968
- TRP4: null, homozygous diploid, systematic mutation set, MEHP sensitive PMID:29783050; null, homozygous diploid, rescued by the addition of 4 mM tryptophan PMID:31029968; null, homozygous diploid, competitive growth, MEHP sensitive with fitness coefficient (logFC) < 0.5 and P-value < 0.05 PMID:31029968
- TRP5: null, homozygous diploid, systematic mutation set, MEHP sensitive PMID:29783050; null, homozygous diploid, rescued by the addition of 4 mM tryptophan PMID:31029968; null, homozygous diploid, competitive growth, MEHP sensitive with fitness coefficient (logFC) < 0.5 and P-value < 0.05 PMID:31029968; 1 more
- TRX3: null, homozygous diploid, competitive growth, MEHP sensitive with fitness coefficient (logFC) < 0.5 and P-value < 0.05 PMID:31029968
- UIP4: null, homozygous diploid, competitive growth, MEHP sensitive with fitness coefficient (logFC) < 0.5 and P-value < 0.05 PMID:31029968
- UME1: null, homozygous diploid, competitive growth, MEHP sensitive with fitness coefficient (logFC) < 0.5 and P-value < 0.05 PMID:31029968
- URA4 (dihydroorotase): null, homozygous diploid, competitive growth, MEHP sensitive with fitness coefficient (logFC) < 0.5 and P-value < 0.05 PMID:31029968
- URE2: null, homozygous diploid, systematic mutation set, MEHP sensitive; intracellular MEHP concentration is is 20-60% lower than wt when grown in 0.4 mM MEH PMID:29783050
- VAB2: null, homozygous diploid, competitive growth, MEHP sensitive with fitness coefficient (logFC) < 0.5 and P-value < 0.05 PMID:31029968
- VAM10: null, homozygous diploid, systematic mutation set, MEHP sensitive PMID:29783050; null, homozygous diploid, competitive growth, MEHP sensitive with fitness coefficient (logFC) < 0.5 and P-value < 0.05 PMID:31029968
- VAN1: null, homozygous diploid, systematic mutation set, MEHP sensitive PMID:29783050; null, homozygous diploid, competitive growth, MEHP sensitive with fitness coefficient (logFC) < 0.5 and P-value < 0.05 PMID:31029968
- VBA2: null, homozygous diploid, competitive growth, MEHP sensitive with fitness coefficient (logFC) < 0.5 and P-value < 0.05 PMID:31029968
- VID24: null, homozygous diploid, competitive growth, MEHP sensitive with fitness coefficient (logFC) < 0.5 and P-value < 0.05 PMID:31029968
- VIP1: null, homozygous diploid, competitive growth, MEHP sensitive with fitness coefficient (logFC) < 0.5 and P-value < 0.05 PMID:31029968
- VMA1: null, homozygous diploid, systematic mutation set, MEHP sensitive; intracellular MEHP concentration is >70% lower than wt when grown in 0.4 mM MEHP PMID:29783050
- VMA10 (H(+)-transporting V1 sector ATPase subunit G): null, homozygous diploid, systematic mutation set, MEHP sensitive; intracellular MEHP concentration is 10 times higher than wt when grown in 0.4 mM MEH PMID:29783050
- VMA13: null, homozygous diploid, systematic mutation set, MEHP sensitive; intracellular MEHP concentration is 20-60% lower than wt when grown in 0.4 mM MEHP PMID:29783050
- VMA16: null, homozygous diploid, systematic mutation set, MEHP sensitive; intracellular MEHP concentration is 20-60% lower than wt when grown in 0.4 mM MEHP PMID:29783050
- VMA2: null, homozygous diploid, systematic mutation set, MEHP sensitive; intracellular MEHP concentration is >70% lower than wt when grown in 0.4 mM MEHP PMID:29783050
- VMA3: null, homozygous diploid, systematic mutation set, MEHP sensitive; intracellular MEHP concentration is >1.8 to <5 times higher than wt when grown in 0. PMID:29783050
- VMA5: null, homozygous diploid, competitive growth, MEHP sensitive with fitness coefficient (logFC) < 0.5 and P-value < 0.05 PMID:31029968
- VOA1 (Voa1p): null, homozygous diploid, systematic mutation set, MEHP sensitive; intracellular MEHP concentration is >1.8 to <5 times higher than wt when grown in 0. PMID:29783050
- VPH2: null, homozygous diploid, systematic mutation set, MEHP sensitive; intracellular MEHP concentration is >1.8 to <5 times higher than wt when grown in 0. PMID:29783050
- VPS1 (dynamin-like GTPase VPS1): null, homozygous diploid, systematic mutation set, MEHP sensitive; intracellular MEHP concentration is >1.8 to <5 times higher than wt when grown in 0. PMID:29783050
- VPS16: null, homozygous diploid, systematic mutation set, MEHP sensitive; intracellular MEHP concentration is >70% lower than wt when grown in 0.4 mM MEHP PMID:29783050; null, homozygous diploid PMID:31029968; null, homozygous diploid, competitive growth, MEHP sensitive with fitness coefficient (logFC) < 0.5 and P-value < 0.05 PMID:31029968
- VPS17: null, homozygous diploid, systematic mutation set, MEHP sensitive; intracellular MEHP concentration is >1.8 to <5 times higher than wt when grown in 0. PMID:29783050; null, homozygous diploid, competitive growth, MEHP sensitive with fitness coefficient (logFC) < 0.5 and P-value < 0.05 PMID:31029968
- VPS20: null, homozygous diploid, systematic mutation set, MEHP sensitive; intracellular MEHP concentration is >1.8 to <5 times higher than wt when grown in 0. PMID:29783050
- VPS21: null, homozygous diploid, competitive growth, MEHP sensitive with fitness coefficient (logFC) < 0.5 and P-value < 0.05 PMID:31029968
- VPS25: null, homozygous diploid, systematic mutation set, MEHP sensitive; intracellular MEHP concentration is >1.8 to <5 times higher than wt when grown in 0. PMID:29783050
- VPS28: null, homozygous diploid, systematic mutation set, MEHP sensitive PMID:29783050
- VPS29: null, homozygous diploid, systematic mutation set, MEHP sensitive; intracellular MEHP concentration is >1.8 to <5 times higher than wt when grown in 0. PMID:29783050
- VPS3: null, homozygous diploid, competitive growth, MEHP sensitive with fitness coefficient (logFC) < 0.5 and P-value < 0.05 PMID:31029968
- VPS33: null, homozygous diploid, systematic mutation set, MEHP sensitive PMID:29783050
- VPS35: null, homozygous diploid, systematic mutation set, MEHP sensitive PMID:29783050
- VPS36 (ESCRT-II subunit protein VPS36): null, homozygous diploid, systematic mutation set, MEHP sensitive; intracellular MEHP concentration is 10 times higher than wt when grown in 0.4 mM MEH PMID:29783050; null, homozygous diploid PMID:31029968; null, homozygous diploid, competitive growth, MEHP sensitive with fitness coefficient (logFC) < 0.5 and P-value < 0.05 PMID:31029968
- VPS45: null, homozygous diploid, systematic mutation set, MEHP sensitive; intracellular MEHP concentration is >70% lower than wt when grown in 0.4 mM MEHP PMID:29783050; null, homozygous diploid, competitive growth, MEHP sensitive with fitness coefficient (logFC) < 0.5 and P-value < 0.05 PMID:31029968
- VPS5: null, homozygous diploid, systematic mutation set, MEHP sensitive; intracellular MEHP concentration is >1.8 to <5 times higher than wt when grown in 0. PMID:29783050
- VPS51: null, homozygous diploid, systematic mutation set, MEHP sensitive PMID:29783050
- VPS52: null, homozygous diploid, systematic mutation set, MEHP sensitive; intracellular MEHP concentration is is 20-60% lower than wt when grown in 0.4 mM MEH PMID:29783050
- VPS53: null, homozygous diploid, systematic mutation set, MEHP sensitive PMID:29783050
- VPS54: null, homozygous diploid, systematic mutation set, MEHP sensitive; intracellular MEHP concentration is >1.8 to <5 times higher than wt when grown in 0. PMID:29783050
- VPS8: null, homozygous diploid, competitive growth, MEHP sensitive with fitness coefficient (logFC) < 0.5 and P-value < 0.05 PMID:31029968
- VRP1: null, homozygous diploid, systematic mutation set, MEHP sensitive; intracellular MEHP concentration is >70% lower than wt when grown in 0.4 mM MEHP PMID:29783050
- YBL036C (pyridoxal phosphate homeostasis protein): null, homozygous diploid, competitive growth, MEHP sensitive with fitness coefficient (logFC) < 0.5 and P-value < 0.05 PMID:31029968
- YCL007C: null, homozygous diploid, systematic mutation set, MEHP sensitive; intracellular MEHP concentration is >1.8 to <5 times higher than wt when grown in 0. PMID:29783050
- YDL012C: null, homozygous diploid, competitive growth, MEHP sensitive with fitness coefficient (logFC) < 0.5 and P-value < 0.05 PMID:31029968
- YDL172C: null, homozygous diploid, systematic mutation set, MEHP sensitive; intracellular MEHP concentration is is 20-60% lower than wt when grown in 0.4 mM MEH PMID:29783050
- YDR008C: null, homozygous diploid, systematic mutation set, MEHP sensitive; intracellular MEHP concentration is reduced by 20-60% relative to wt when grown in 0 PMID:29783050; null, homozygous diploid, competitive growth, MEHP sensitive with fitness coefficient (logFC) < 0.5 and P-value < 0.05 PMID:31029968
- YDR203W: null, homozygous diploid, competitive growth, MEHP sensitive with fitness coefficient (logFC) < 0.5 and P-value < 0.05 PMID:31029968
- YDR271C: null, homozygous diploid, competitive growth, MEHP sensitive with fitness coefficient (logFC) < 0.5 and P-value < 0.05 PMID:31029968
- YER121W: null, homozygous diploid, competitive growth, MEHP sensitive with fitness coefficient (logFC) < 0.5 and P-value < 0.05 PMID:31029968
- YFR057W: null, homozygous diploid, competitive growth, MEHP sensitive with fitness coefficient (logFC) < 0.5 and P-value < 0.05 PMID:31029968
- YGL034C: null, homozygous diploid, competitive growth, MEHP sensitive with fitness coefficient (logFC) < 0.5 and P-value < 0.05 PMID:31029968
- YGR051C: null, homozygous diploid, competitive growth, MEHP sensitive with fitness coefficient (logFC) < 0.5 and P-value < 0.05 PMID:31029968
- YGR122W: null, homozygous diploid, systematic mutation set, MEHP sensitive; intracellular MEHP concentration is 10 times higher than wt when grown in 0.4 mM MEH PMID:29783050
- YIL025C: null, homozygous diploid, competitive growth, MEHP sensitive with fitness coefficient (logFC) < 0.5 and P-value < 0.05 PMID:31029968
- YKE2: null, homozygous diploid, competitive growth, MEHP sensitive with fitness coefficient (logFC) < 0.5 and P-value < 0.05 PMID:31029968
- YKL118W: null, homozygous diploid, systematic mutation set, MEHP sensitive; intracellular MEHP concentration is >1.8 to <5 times higher than wt when grown in 0. PMID:29783050
- YKR041W: null, homozygous diploid, competitive growth, MEHP sensitive with fitness coefficient (logFC) < 0.5 and P-value < 0.05 PMID:31029968
- YLR152C: null, homozygous diploid, competitive growth, MEHP sensitive with fitness coefficient (logFC) < 0.5 and P-value < 0.05 PMID:31029968
- YML034C-A: null, homozygous diploid, competitive growth, MEHP sensitive with fitness coefficient (logFC) < 0.5 and P-value < 0.05 PMID:31029968
- YML100W-A (uncharacterized protein): null, homozygous diploid, competitive growth, MEHP sensitive with fitness coefficient (logFC) < 0.5 and P-value < 0.05 PMID:31029968
- YMR135W-A: null, homozygous diploid, competitive growth, MEHP sensitive with fitness coefficient (logFC) < 0.5 and P-value < 0.05 PMID:31029968
- YNL058C: null, homozygous diploid, competitive growth, MEHP sensitive with fitness coefficient (logFC) < 0.5 and P-value < 0.05 PMID:31029968
- YNL190W: null, homozygous diploid, competitive growth, MEHP sensitive with fitness coefficient (logFC) < 0.5 and P-value < 0.05 PMID:31029968
- YNL198C: null, homozygous diploid, competitive growth, MEHP sensitive with fitness coefficient (logFC) < 0.5 and P-value < 0.05 PMID:31029968
- YNL296W: null, homozygous diploid, systematic mutation set, MEHP sensitive; intracellular MEHP concentration is 10 times higher than wt when grown in 0.4 mM MEH PMID:29783050; null, homozygous diploid, competitive growth, MEHP sensitive with fitness coefficient (logFC) < 0.5 and P-value < 0.05 PMID:31029968
- YOR097C: null, homozygous diploid, competitive growth, MEHP sensitive with fitness coefficient (logFC) < 0.5 and P-value < 0.05 PMID:31029968
- YOR268C: null, homozygous diploid, competitive growth, MEHP sensitive with fitness coefficient (logFC) < 0.5 and P-value < 0.05 PMID:31029968
- YOR314W: null, homozygous diploid, competitive growth, MEHP sensitive with fitness coefficient (logFC) < 0.5 and P-value < 0.05 PMID:31029968
- YOR331C: null, homozygous diploid, systematic mutation set, MEHP sensitive; intracellular MEHP concentration is is 20-60% lower than wt when grown in 0.4 mM MEH PMID:29783050
- YPK1: null, homozygous diploid, competitive growth, MEHP sensitive with fitness coefficient (logFC) < 0.5 and P-value < 0.05 PMID:31029968
- YPL035C: null, homozygous diploid, competitive growth, MEHP sensitive with fitness coefficient (logFC) < 0.5 and P-value < 0.05 PMID:31029968
- YPL229W: null, homozygous diploid, competitive growth, MEHP sensitive with fitness coefficient (logFC) < 0.5 and P-value < 0.05 PMID:31029968
- YPL257W: null, homozygous diploid, competitive growth, MEHP sensitive with fitness coefficient (logFC) < 0.5 and P-value < 0.05 PMID:31029968
- YPR012W: null, homozygous diploid, competitive growth, MEHP sensitive with fitness coefficient (logFC) < 0.5 and P-value < 0.05 PMID:31029968
- YPR050C: null, homozygous diploid, systematic mutation set, MEHP sensitive PMID:29783050
- YPR059C: null, homozygous diploid, competitive growth, MEHP sensitive with fitness coefficient (logFC) < 0.5 and P-value < 0.05 PMID:31029968
- YPR146C: null, homozygous diploid, competitive growth, MEHP sensitive with fitness coefficient (logFC) < 0.5 and P-value < 0.05 PMID:31029968
- YPT52 (Rab family GTPase YPT52): null, homozygous diploid, competitive growth, MEHP sensitive with fitness coefficient (logFC) < 0.5 and P-value < 0.05 PMID:31029968
- YPT7: null, homozygous diploid, competitive growth, MEHP sensitive with fitness coefficient (logFC) < 0.5 and P-value < 0.05 PMID:31029968
- YRR1: null, homozygous diploid, competitive growth, MEHP sensitive with fitness coefficient (logFC) < 0.5 and P-value < 0.05 PMID:31029968
- ZRG17: null, homozygous diploid, competitive growth, MEHP sensitive with fitness coefficient (logFC) < 0.5 and P-value < 0.05 PMID:31029968
